# UXT

Organism: Homo sapiens
Source: Harmonizome dataset Pathway Commons Protein-Protein Interactions
Set type: interacting protein
Association: protein-protein associations from low-throughput or high-throughput protein-protein interaction data
Measurement: association by data aggregation

ubiquitously-expressed, prefoldin-like chaperone. The protein encoded by this gene functions as a cofactor that modulates androgen receptor-dependent transcription, and also plays a critical role in tumor necrosis factor-induced apoptosis. Expression of this gene may play a role in tumorigenesis. Alternatively spliced transcript variants encoding multiple isoforms have been observed for this gene. [provided by RefSeq, Nov 2011] (NCBI Entrez Gene Database, 8409)

Genes (52):
- APP (amyloid beta precursor protein)
- AR (androgen receptor)
- ATF2 (activating transcription factor 2)
- CACYBP (calcyclin binding protein)
- CECR2 (CECR2 histone acetyl-lysine reader)
- CTCF (CCCTC-binding factor)
- DNAAF10 (dynein axonemal assembly factor 10)
- DPCD (deleted in primary ciliary dyskinesia homolog (mouse))
- E2F1 (E2F transcription factor 1)
- E2F2 (E2F transcription factor 2)
- E2F3 (E2F transcription factor 3)
- E2F4 (E2F transcription factor 4)
- GLE1 (GLE1 RNA export mediator)
- H3-3A (H3.3 histone A)
- HNF4A (hepatocyte nuclear factor 4 alpha)
- JUN (Jun proto-oncogene, AP-1 transcription factor subunit)
- LRPPRC (leucine rich pentatricopeptide repeat containing)
- LSM1 (LSM1 homolog, mRNA degradation associated)
- MAP3K3 (mitogen-activated protein kinase kinase kinase 3)
- MAX (MYC associated transcriptional regulator X)
- MECOM (MDS1 and EVI1 complex locus)
- MYC (MYC proto-oncogene, bHLH transcription factor)
- PDRG1 (p53 and DNA damage regulated 1)
- PFDN2 (prefoldin subunit 2)
- PFDN5 (prefoldin subunit 5)
- PHGDH (phosphoglycerate dehydrogenase)
- PIH1D1 (PIH1 domain containing 1)
- POLR2A (RNA polymerase II subunit A)
- POLR2E (RNA polymerase II, I and III subunit E)
- PRPS1 (phosphoribosyl pyrophosphate synthetase 1)
- RB1 (RB transcriptional corepressor 1)
- RBL1 (RB transcriptional corepressor like 1)
- RBL2 (RB transcriptional corepressor like 2)
- RCAN1 (regulator of calcineurin 1)
- RELA (RELA proto-oncogene, NF-kB subunit)
- RPAP2 (RNA polymerase II associated protein 2)
- RPAP3 (RNA polymerase II associated protein 3)
- RUNX1 (RUNX family transcription factor 1)
- RUVBL1 (RuvB like AAA ATPase 1)
- RUVBL2 (RuvB like AAA ATPase 2)
- SARM1 (sterile alpha and TIR motif containing 1)
- SKP2 (S-phase kinase associated protein 2)
- SMURF2 (SMAD specific E3 ubiquitin protein ligase 2)
- SUGT1 (SGT1 assembly cochaperone of MIS12 kinetochore complex)
- SVIL (supervillin)
- TAF1 (TATA-box binding protein associated factor 1)
- TRIM63 (tripartite motif containing 63)
- UBC (ubiquitin C)
- URI1 (URI1 prefoldin like chaperone)
- USP19 (ubiquitin specific peptidase 19)
- VHL (von Hippel-Lindau tumor suppressor)
- ZNHIT2 (zinc finger HIT-type containing 2)

Link: http://www.ncbi.nlm.nih.gov/gene/8409
